Phenotype: inviable after spore germination, multiple cell divisions, branched, curved, elongated cell
Species: Schizosaccharomyces pombe
Database: PomBase single-locus phenotype annotations
Description: A phenotype in which a spore germinates to produce a cell that is elongated and branched (and septated) and is curved along the long axis, and undergoes two or more rounds of cell division and then dies.
Identifier: FYPO:0004518
Synonyms: inviable after spore germination, multiple cell divisions, elongated, curved and branched cell; inviable following spore germination, multiple cell divisions, branched, curved, elongated cell; inviable germinated spore, multiple cell divisions, branched, curved, elongated cell; lethal after spore germination, multiple cell divisions, branched, curved, elongated cell
Parent terms: is a inviable after spore germination, multiple cell divisions, branched, elongated cell

Genes whose perturbation gives this phenotype (1):
- alp41 (GTP-binding protein involved in beta-tubulin folding Alp41): alp41delta (deletion, cell growth assay) PMID:10683446
